whole exome sequencing variants
Homo sapiens, Enrichr library Enrichr Users Contributed Lists 2020

Set type: gene lists contributed by users
Resource: https://maayanlab.cloud/Enrichr

Genes (45):
AK9, ANKRD26, CALHM1, CTC1, CTNS, DLC1, DMWD, DNAH7, EPB41L4A, FGFR4, FNDC11, HAVCR1, IFT70A, IFT70B, JAG1, KRTAP4-1, MAP2K3, MCPH1, MDN1, MUC16, MUC3A, MUC3B, NEK11, OAS2, ODF1,
OR5AR1, PEX16, PKD1L2, PLIN4, PRRT4, PRSS38, PSMD9, PTGFRN, SLC22A2, SLC25A19, SLC45A1, SLC9C1, TAF1B, TMEM177, TNFRSF10A, TNFRSF10B, TNFRSF10C, TNFRSF10D, TPSG1, TSPAN32
